# DNA catabolic process

Organism: Bos taurus
Source: Gene Ontology annotations
Aspect: biological process
Evidence codes: IBA biological aspect of ancestor; IEA electronic annotation; ISS sequence or structural similarity

The cellular DNA metabolic process resulting in the breakdown of DNA, deoxyribonucleic acid, one of the two main types of nucleic acid, consisting of a long unbranched macromolecule formed from one or two strands of linked deoxyribonucleotides, the 3'-phosphate group of each constituent deoxyribonucleotide being joined in 3',5'-phosphodiester linkage to the 5'-hydroxyl group of the deoxyribose moiety of the next one.

Genes annotated directly (7):
- ISG20 (interferon stimulated exonuclease gene 20): involved in, IBA; IEA
- NME7 (NME/NM23 family member 7): involved in, ISS
- DNASE1L1 (deoxyribonuclease 1 like 1): involved in, IEA; IBA
- DNASE1 (deoxyribonuclease 1): involved in, IEA; IBA; ISS PMID:29191910
- NME1 (non-metastatic cells 1, protein (NM23A) expressed in): involved in, ISS; IEA
- TREX1 (three prime repair exonuclease 1): involved in, IBA
- REXO4 (REX4 homolog, 3'-5' exonuclease): involved in, IBA; IEA

Genes annotated directly: involved in, IEA (6):
- MUS81 (MUS81 structure-specific endonuclease subunit)
- DNASE1L3 (deoxyribonuclease 1L3)
- NME5 (NME/NM23 family member 5)
- APEX1 (apurinic/apyrimidinic endodeoxyribonuclease 1)
- DNASE1L2 (deoxyribonuclease 1 like 2)
- DNASE2 (deoxyribonuclease 2, lysosomal)

Further genes annotated to more specific terms (8):
EXOG, ENDOG, DFFA, DICER1, FOXL2, DNASE2B, VPS54, DFFB

Identifier: GO:0006308
Synonyms: DNA breakdown; DNA catabolism; DNA degradation
Parent terms: is a DNA metabolic process; is a nucleic acid catabolic process
Child terms with annotated genes: apoptotic DNA fragmentation (11); mitochondrial DNA catabolic process (1)
